# amino acid metabolic process

Organism: Bos taurus
Source: Gene Ontology annotations
Aspect: biological process
Evidence codes: IBA biological aspect of ancestor; IEA electronic annotation; ISS sequence or structural similarity

The chemical reactions and pathways involving amino acids, carboxylic acids containing one or more amino groups.

Genes annotated directly (3):
- ACCS (1-aminocyclopropane-1-carboxylate synthase homolog (inactive)): involved in, IBA
- PM20D1 (peptidase M20 domain containing 1): involved in, IEA; ISS
- TAT (tyrosine aminotransferase): involved in, IEA; ISS

Genes annotated directly: involved in, IEA (15):
SDS, GOT2, HDC, THA1, GLUD1, CAD, GOT1L1, ACY1, BLOC1S6, OTC, SRR, GLDC, DIO1, GOT1, DDC

Further genes annotated to more specific terms (180):
A0A3Q1M2L1, A0A3Q1M403, A0A3Q1NNL4, AARS1, AARS2, AARSD1, AASDH, AASS, ABAT, ACAD8, ACADSB, ACAT1, ACMSD, ADI1, AFMID, AGXT2, AHCY, AHCYL2, ALDH18A1, ALDH1A1, ALDH2, ALDH4A1, ALDH5A1, ALDH6A1, ALDH7A1,
AMDHD1, AMT, APIP, ARG1, ARG2, ASL, ASNS, ASNSD1, ASPA, ASRGL1, ASS1, BCAT1, BCAT2, BCKDHA, BCKDHB, BCKDK, BHMT, BHMT2, BLMH, CARNMT1, CARNS1, CARS1, CARS2, CBS, CDO1,
CPS1, CRYM, CTH, CTPS1, DALRD3, DAO, DARS1, DARS2, DBT, DDAH1, DDO, DLD, DPEP1, DPYD, E1BDC8, EARS2, ENOPH1, ENOSF1, EPRS1, F1MZA0, FAH, FARS2, FARSA, FARSB, GAD1,
GAD2, GARS1, GATB, GATC, GCAT, GCDH, GCLM, GCSH, GFPT1, GGT1, GLS, GLS2, GLUL, GLYAT, GMPS, GPT, GSTZ1, HAAO, HAL, HARS1, HARS2, HGD, HIBADH, HIBCH, HMGCL,
HMGCLL1, HPD, HPDL, HSD17B10, IARS1, IARS2, IDO1, IDO2, IL4I1, IVD, KARS1, KMO, KYNU, LARS1, LARS2, LGSN, LOC132346346, LOC614208, LOC785193, LRRC47, MARS1, MARS2, MAT1A, MCCC2, MRI1,
MTAP, MTHFR, MTR, MTRR, NADSYN1, NAGS, NARS1, NOS2, NOS3, OAT, P4HB, PAH, PARS2, PCBD1, PFAS, PHGDH, PIPOX, PRODH, PRODH2, PSAT1, PSPH, PYCR1, PYCR2, PYCR3, QARS1,
QPRT, QRSL1, RARS1, RARS2, RIMKLA, RIMKLB, SARS1, SARS2, SEPHS1, SHMT1, SHMT2, SIRT4, SLC25A44, TARS1, TARS2, TARS3, TDH, TDO2, TH, TPH1, TPH2, UCP2, UPB1, UROC1, VARS1,
VARS2, WARS1, WARS2, YARS1, YARS2

Identifier: GO:0006520
Synonyms: cellular amino acid metabolic process; cellular amino acid metabolism
Parent terms: is a primary metabolic process
Child terms with annotated genes: arginine metabolic process (10); aspartate metabolic process (7); glutamate metabolic process (15); amino acid biosynthetic process (43); amino acid catabolic process (84); aromatic amino acid metabolic process (26); branched-chain amino acid metabolic process (20); carnosine metabolic process (2); amino acid activation (44); proteinogenic amino acid metabolic process (123); non-proteinogenic amino acid metabolic process (30)
